# NB1

Organism: Homo sapiens
Source: Harmonizome dataset COSMIC Cell Line Gene CNV Profiles
Set type: cell line
Association: gene-cell line associations by copy number variation of gene across cell lines
Measurement: copy number variation by microarray

A immortal human adrenal gland-derived cell line cell that has the characteristics: Human cell line derived from neuroblastoma. Dibuty-cAMP (1 mM) induces differentiation. TKG0486(Deposited from Tohoku Univ.). (Cell Line Ontology, CLO_0051419)

High copy number (44):
ALK, CLIP4, BABAM2-AS1, LBH, IFT172, GCKR, BABAM2, LCLAT1, EIF2B4, YPEL5, GTF3C2, FTH1P3, CCDC121, PPM1G, SNX17, ZNF512, ZNF513, GPN1, MRPL33, KRTCAP3, FNDC4, SLC4A1AP, SPATA31H1, RBKS, NRBP1,
SUPT7L, GDF7, HS1BP3, MYCN, MYCNOS, DENND1B, LOC440704, CFHR1, CFHR3, ZBTB41, CRB1, CFHR4, F13B, CFHR2, ASPM, MIR4735, CFHR5, CFH, KCNT2

Low copy number (12):
UBE4B PGD CENPS CENPS-CORT CORT KIF1B DFFA PIEZO2 PEX14 ACOT1 RBFOX1 DIAPH2
